congenital hypomyelinating neuropathy 3
Caenorhabditis elegans, Alliance of Genome Resources disease annotations

A congenital hypomyelinating neuropathy characterized by polyhydramnios, severe hypotonia, profoundly impaired psychomotor development, severely decreased nerve conduction properties, hypomyelination, and cerebral and cerebellar atrophy that has material basis in homozygous or compound heterozygous mutation in the CNTNAP1 gene on chromosome 17q21. Contractures may also manifest.

Identifier: DOID:0070680
Synonyms: CHN3
Parent terms: is a autosomal recessive disease; is a congenital hypomyelinating neuropathy
Evidence codes: IEA electronic annotation

Associated genes (1):
- nlr-1 (Neurexin like receptor 1): implicated via orthology, IEA based on CNTNAP1 (Hsa)
